FOXO6 (forkhead box O6)
Homo sapiens, ChEA3 tissue library, lung

Content: genes co-expressed with the factor in samples of this tissue

Co-expressed genes (300):
TMEM198, CCDC92B, PRR36, CDK5R2, L1CAM, SCRT1, MAZ, SLC8A2, UNC5A, BRSK2, KMT5C, PODXL2, ACTL6B, TMEM278, KCNQ2, WNK2, CTXN1, OBSL1, ANKRD13B, LHFPL4, KIF1A, KCNC1, SCAMP5, LSM14B, KIF26A,
DLGAP3, XKR7, CPLX1, NKAIN1, SEPTIN3, STMN3, MACROD1, JAG2, FBXO41, ANO8, GPRIN1, ZBTB12, PAQR4, SEMA6C, SH3GL2, KCNJ4, IGSF21, IGSF9, SEZ6L2, MAST2, RCOR2, REPIN1, MAPK8IP1, BRSK1, CELF3,
HES6, ADGRL1, CRMP1, AGAP1, KLK5, NXPH4, CELSR3, SULT4A1, CBLN1, FBXL16, ARHGEF19, PCDH8, CARMIL3, CAMKV, MARCKSL1, MAGEA6, RIMS3, SNRNP200, PANX2, SOX12, KCNH2, UPK2, DAGLA, DPYSL5, MAGEA3,
UNC13A, MAPK8IP2, ADAM11, CHERP, ESPN, CAMK2N2, TMEM151B, NMNAT2, RAC3, PLEKHA6, HNRNPUL2-BSCL2, ZNF865, PDZD4, KDM1A, FBRSL1, FEV, HCN3, SPTBN2, EFNA3, DLL3, CEP131, INA, TMEM179, ALPP, GDAP1L1,
NCAM1, CHRNB2, ZNF628, RBBP8NL, TPRN, NRTN, CABP7, NYAP1, BAHCC1, ADGRB2, SAMD1, H1-10, C8orf82, HOXC4, MAGEF1, ARHGAP33, CACNA1B, SLC29A2, PACSIN1, LRRC14B, RTN3, CBX2, INSM1, CRHR1, SPINDOC,
BRME1, GLB1L2, SYNDIG1, CELSR2, SBK1, ATP6V1B1, DUS1L, ADAM22, PABPC4, ZNF768, CKB, TACSTD2, B4GALNT4, RNF224, DOCK3, ATP1A3, C2CD4C, HES5, ERI3, PIK3R2, DNAJC6, BTBD17, AIF1L, OGDHL, ZMIZ2,
GPR158, PKN1, TRIM29, MANEAL, CADM4, TMEM52, TP73, PRRC2A, MUC20, SYP, CAMSAP3, ECEL1P1, E2F1, TMEM121B, QSOX2, HOXD3, TAF6L, SLIT1, NCAPD3, TMEM74, FBXL19, CSAG3, GRIK3, LY6H, RPRML,
MYT1, SLC6A17, TMEM63C, KIF5A, PIDD1, NOXO1, KREMEN2, TFDP1, PHF21B, TRAF7, RAB39A, TMEM201, MEN1, BAG6, TMEM184B, SCG3, RTN4R, SYT7, ACAP3, CHPF, GPR78, SH3GLB2, CHRM4, KLK7, LRRC45,
TRIM17, BSN, SMARCA4, MED25, HPCA, PIMREG, MCM2, NPTXR, RNF44, NPDC1, ILF3, BEX1, PPFIA3, SCRT2, FOXN4, CBFA2T2, GAL3ST3, KIFC2, GPC2, MCM3, SF3A2, ST14, EVPLL, FAAP100, KIFC1,
PPM1E, SP6, MAGEA2, RP11-483E23.4, EHMT2, RP11-736N17.9, RAI1, EFHD1, PTMS, ATAD3A, NHSL3, KLHDC8A, CDCA8, PCSK4, LHX2, CDH22, ZNF512B, PCNX3, TNFRSF21, ARVCF, SLC25A10, OLFM3, SLC17A6, HMGA1P5, RCC2,
DRD2, CLDN4, CDKN2A, RIMBP2, PLEKHG6, CARTPT, ALDH1A3, RAVER1, TUBA1A, RHBDL1, NEFH, NRXN2, MEX3A, SCRIB, IGFBP3, TUBA3C, RP5-1187M17.10, CNIH2, DROSHA, ISYNA1, NKX6-1, KRT13, HOXA10, MEX3D, DYNC2I2,
GRIK5, KLHDC3, GDI1, ZFPM1, GOLGA7B, KIF5C, KLF16, NCAN, RIPPLY2, MAGEA2B, FOXG1, ZNF358, KRTAP5-1, JPH2, GREP1, PTPRF, CAPN1, PATZ1, GIT1, ZNF488, AMN, MAL, MTA1, CHD4, POLD1
